Organism: Caenorhabditis elegans
Source: WormBase anatomy annotations

Genes expressed here (36):
- arl-13 (ADP-ribosylation factor-like protein 13B): WBPaper00024444
- arl-6 (ADP-ribosylation factor-like protein 6): WBPaper00024444
- atp-2 (ATP synthase subunit beta, mitochondrial): WBPaper00024944
- bas-1 (Aromatic-L-amino-acid decarboxylase): uncertain, WBPaper00024422
- bbs-5 (BBSome complex member bbs-5): WBPaper00013451
- che-13 (Intraflagellar transport protein che-13): WBPaper00005786
- che-2 (WD_REPEATS_REGION domain-containing protein): WBPaper00003761
- chn-1 (E3 ubiquitin-protein ligase CHIP): uncertain, WBPaper00006537
- cwp-5 (Coexpressed With Polycystins): WBPaper00036024
- eat-20 (Abnormal pharyngeal pumping eat-20): WBPaper00003907
- eff-1 (Protein kinase domain-containing protein): uncertain, WBPaper00005122
- egl-2 (Potassium voltage-gated channel protein eag): uncertain, WBPaper00003771
- flp-12 (FMRF-Like Peptide): uncertain, WBPaper00024197
- flp-17 (FMRF-Like Peptide): WBPaper00006506 | uncertain, WBPaper00024197
- flp-5 (GAKFIRF-amide): WBPaper00006506 | uncertain, WBPaper00024197
- hsp-43 (SHSP domain-containing protein): uncertain, WBPaper00004387
- ida-1 (Receptor-type tyrosine-protein phosphatase-like ida-1): WBPaper00004433
- ins-2 (putative insulin-like peptide beta-type 2): WBPaper00004623
- klp-6 (Kinesin-like protein): WBPaper00025021
- ldb-1 (LIM domain-binding protein 1;LIM interaction domain-containing protein): WBPaper00004360
- lov-1 (Location of vulva defective 1): WBPaper00003680; WBPaper00024944
- mab-20 (Semaphorin-2A): WBPaper00003939
- mab-3 (Protein male abnormal 3): WBPaper00004324
- mec-6 (Mechanosensory abnormality protein 6): WBPaper00005591
- nhr-22 (Nuclear hormone receptor family member nhr-22): uncertain, WBPaper00006194
- nphp-1 (Nephrocystin-1-like protein): WBPaper00025076
- nphp-4 (uncharacterized protein): WBPaper00025076
- osm-5 (Intraflagellar transport protein 88 homolog): WBPaper00004603
- osm-9 (Ion transport domain-containing protein): WBPaper00031243
- pkd-2 (Polycystin-2): WBPaper00003680; WBPaper00004854; WBPaper00024944; 3 more
- rcan-1 (Calcipressin-like protein): uncertain, WBPaper00005829
- sop-3 (Mediator complex subunit 1;Mediator of RNA polymerase II transcription subunit 1.1): WBPaper00004616
- stam-1 (Signal transducing adapter molecule 1): WBPaper00030801
- unc-103 (Cyclic nucleotide-binding domain-containing protein;Potassium voltage-gated channel unc-103): uncertain, WBPaper00027020
- unc-130 (Forkhead box protein unc-130): WBPaper00004380
- unc-18 (Acetylcholine regulator unc-18): uncertain, WBPaper00028400

Genes expressed here: WBPaper00024175 (4):
bbs-1, bbs-2, bbs-8, osm-12

Genes expressed here: uncertain, WBPaper00013489 (13):
- AH6.3 (uncharacterized protein)
- aptf-4 (Transcription factor aptf-4)
- ceh-48 (One cut domain family member)
- ces-2 (Transcription factor ces-2)
- cwp-1 (uncharacterized protein)
- cwp-2 (uncharacterized protein)
- cwp-3 (Coexpressed With Polycystins)
- cwp-4 (Coexpressed With Polycystins)
- egl-46 (Transcription factor egl-46)
- hlh-10 (Helix-loop-helix protein 10)
- srw-140 (G-protein coupled receptors family 1 profile domain-containing protein)
- tbb-4 (Tubulin beta-4 chain)
- twk-9 (Potassium channel domain-containing protein;TWiK family of potassium channels protein 9)

Structure: R1BL
Post-embryonic cell of pedigree V5L.pppppapa, male sensory rays, neuron, darkly staining tip, open to outside.
Identifier: WBbt:0004048
Synonyms: V5L.pppppapa
Parent terms: is a post-embryonic cell; is a R1B; part of ray 1 left
